Organism: Bos taurus
Source: Gene Ontology annotations
Aspect: cellular component
Evidence codes: IBA biological aspect of ancestor; IEA electronic annotation; ISS sequence or structural similarity

Genes annotated directly (5):
- YIPF1 (Yip1 domain family member 1): located in, IEA
- GOSR1 (golgi SNAP receptor complex member 1): is active in, IBA
- HID1 (HID1 domain containing): located in, IEA
- YIPF6 (Yip1 domain family member 6): located in, ISS
- B3GALT6 (beta-1,3-galactosyltransferase 6): located in, IEA

Further genes annotated to more specific terms (1):
ST3GAL1

GO term: Golgi medial cisterna
The middle Golgi cisterna (or cisternae).
Identifier: GO:0005797
Synonyms: Golgi apparatus medial cisterna
Parent terms: is a Golgi cisterna
Child terms with annotated genes: Golgi medial cisterna membrane (1)
